C1orf106
Homo sapiens, miEAA, miRTarBase mature

microRNAs (19):
- hsa-miR-4753-5p
- hsa-miR-675-5p
- hsa-miR-488-3p
- hsa-miR-335-5p
- hsa-miR-7977
- hsa-miR-6768-3p
- hsa-miR-6811-3p
- hsa-miR-764
- hsa-miR-4466
- hsa-miR-214-5p
- hsa-miR-5681a
- hsa-miR-4284
- hsa-miR-4746-3p
- hsa-miR-510-3p
- hsa-miR-383-3p
- hsa-miR-24-3p
- hsa-miR-6847-3p
- hsa-miR-6514-3p
- hsa-miR-6730-5p
